Organism: Homo sapiens
Source: Harmonizome dataset GO Biological Process Annotations 2015
Set type: biological process

Genes (15):
ACSL6, C3, CNEP1R1, CTDNEP1, FBXW7, FITM2, GPLD1, LDLR, NR1H2, NR1H3, PLIN5, SCARB1, SREBF1, TCF7L2, THRSP

Gene set: regulation of triglyceride biosynthetic process
Any process that modulates the rate, frequency, or extent of triglyceride biosynthesis. Triglyceride biosynthesis is the collection of chemical reactions and pathways resulting in the formation of triglyceride, any triester of glycerol. (Gene Ontology, GO_0010866)
Link: http://amigo.geneontology.org/amigo/term/GO:0010866
